Organism: Homo sapiens
Source: Enrichr library DepMap WG CRISPR Screens Sanger CellLines 2019
Set type: genes whose CRISPR knockout reduces the fitness of a cancer cell line
Resource: https://depmap.org/

Genes (86):
- AMY1B (amylase alpha 1B)
- HUWE1 (HECT, UBA and WWE domain containing E3 ubiquitin protein ligase 1)
- AQP7 (aquaporin 7)
- BAK1 (BCL2 antagonist/killer 1)
- ADH5 (alcohol dehydrogenase 5 (class III), chi polypeptide)
- RNF4 (ring finger protein 4)
- CDC25B (cell division cycle 25B)
- YWHAZ (tyrosine 3-monooxygenase/tryptophan 5-monooxygenase activation protein zeta)
- VTI1B (vesicle transport through interaction with t-SNAREs 1B)
- NSMCE4A (NSE4A component of SMC5/6 complex)
- VNN2 (vanin 2)
- TAS2R46 (taste 2 receptor member 46)
- PTPN20 (protein tyrosine phosphatase non-receptor type 20)
- PRR23D1 (proline rich 23 domain containing 1)
- CDK2 (cyclin dependent kinase 2)
- IFNL2 (interferon lambda 2)
- IRAG2 (inositol 1,4,5-triphosphate receptor associated 2)
- RAB10 (RAB10, member RAS oncogene family)
- POU5F1B (POU class 5 homeobox 1B)
- PSAT1 (phosphoserine aminotransferase 1)
- PPAT (phosphoribosyl pyrophosphate amidotransferase)
- DNAJC11 (DnaJ heat shock protein family (Hsp40) member C11)
- RFPL4AL1 (ret finger protein like 4A like 1)
- VCX2 (variable charge X-linked 2)
- ALG10 (ALG10 alpha-1,2-glucosyltransferase)
- STK3 (serine/threonine kinase 3)
- EIF4G1 (eukaryotic translation initiation factor 4 gamma 1)
- OCIAD1 (OCIA domain containing 1)
- CENPT (centromere protein T)
- SOFU1 (sperm-oocyte fusion factor 1)
- BNIP3 (BCL2 interacting protein 3)
- KAT5 (lysine acetyltransferase 5)
- WDR46 (WD repeat domain 46)
- ASCC3 (activating signal cointegrator 1 complex subunit 3)
- CMC1 (C-X9-C motif containing 1)
- KRAS (KRas proto-oncogene, GTPase)
- HMGN5 (high mobility group nucleosome binding domain 5)
- BRPF1 (bromodomain and PHD finger containing 1)
- LLPH (LLP homolog, long-term synaptic facilitation factor)
- PAG1 (phosphoprotein membrane anchor with glycosphingolipid microdomains 1)
- RAP1B (RAP1B, member of RAS oncogene family)
- CTAG1B (cancer/testis antigen 1B)
- PTTG2 (pituitary tumor-transforming 2)
- POLR3G (RNA polymerase III subunit G)
- NIT2 (nitrilase family member 2)
- NKX2-1 (NK2 homeobox 1)
- DNMT1 (DNA methyltransferase 1)
- MED29 (mediator complex subunit 29)
- PF4 (platelet factor 4)
- NSMCE3 (NSE3 component of SMC5/6 complex)
- VOPP1 (VOPP1 WW domain binding protein)
- ETFRF1 (electron transfer flavoprotein regulatory factor 1)
- ANGPTL5 (angiopoietin like 5)
- IER3IP1 (immediate early response 3 interacting protein 1)
- PRP4K (pre-mRNA processing factor kinase PRP4K)
- SKA3 (spindle and kinetochore associated complex subunit 3)
- PRAC1 (PRAC1 small nuclear protein)
- TACC3 (transforming acidic coiled-coil containing protein 3)
- ISY1-RAB43 (ISY1-RAB43 readthrough)
- SNAP23 (synaptosome associated protein 23)
- VCX (variable charge X-linked)
- LCE5A (late cornified envelope 5A)
- SLC25A38 (solute carrier family 25 member 38)
- TLK2 (tousled like kinase 2)
- WDR7 (WD repeat domain 7)
- UGT1A7 (UDP glucuronosyltransferase family 1 member A7)
- DEFB103B (defensin beta 103B)
- KRTAP4-4 (keratin associated protein 4-4)
- NHERF4 (NHERF family PDZ scaffold protein 4)
- GMNN (geminin DNA replication inhibitor)
- PRAMEF7 (PRAME family member 7)
- ADAR (adenosine deaminase RNA specific)
- KMT5A (lysine methyltransferase 5A)
- FTSJ3 (FtsJ RNA 2'-O-methyltransferase 3)
- ZNF705D (zinc finger protein 705D)
- TAFAZZIN (tafazzin, phospholipid-lysophospholipid transacylase)
- PARL (presenilin associated rhomboid like)
- SVBP (small vasohibin binding protein)
- CDK4 (cyclin dependent kinase 4)
- ABHD17A (abhydrolase domain containing 17A, depalmitoylase)
- CRIPTO (cripto, EGF-CFC family member)
- SLC4A7 (solute carrier family 4 member 7)
- TRA2B (transformer 2 beta homolog)
- NUTM2F (NUT family member 2F)
- WBP1 (WW domain binding protein 1)
- RBM48 (RNA binding motif protein 48)

Gene list: NCI-H358
